Organism: Candidozyma auris
Source: Gene Ontology annotations
Aspect: molecular function
Evidence codes: IEA electronic annotation

Genes annotated directly (2):
- B9J08_000561: enables, IEA
- B9J08_001311: enables, IEA

GO term: actin monomer binding
Binding to monomeric actin, also known as G-actin.
Identifier: GO:0003785
Synonyms: G actin binding
Parent terms: is a actin binding
